Glucocorticoid receptor (NR3C1)
Therapeutic Target Database, successful target

Gene: NR3C1
Synonyms: Nuclear receptor subfamily 3 group C member 1; GRL; GR
Class: Nuclear hormone receptor
Function: Receptor for glucocorticoids (GC). Has a dual mode of action: as a transcription factor that binds to glucocorticoid response elements (GRE), both for nuclear and mitochondrial DNA, and as a modulator of other transcription factors. Affects inflammatory responses, cellular proliferation and differentiation in target tissues. Involved in chromatin remodeling. Plays a role in rapid mRNA degradation by binding to the 5' UTR of target mRNAs and interacting with PNRC2 in a ligand-dependent manner which recruits the RNA helicase UPF1 and the mRNA-decapping enzyme DCP1A, leading to RNA decay. Could act as a coactivator for STAT5-dependent transcription upon growth hormone (GH) stimulation and could reveal an essential role of hepatic GR in the control of body growth (By similarity).

Drugs by highest clinical status
Approved: Fluocinolone Acetonide (modulator); Triamcinolone (modulator); Mometasone (agonist); Betamethasone Valerate (modulator); Hydrocortamate (modulator); Betamethasone Benzoate (modulator); Methylprednisolone (modulator); Deflazacort (modulator); Betamethasone (agonist); Prednisolone (modulator); Flunisolide (agonist); Meprednisone (modulator); Prednisone (agonist); Dexamethasone (agonist); Hydrocortisone (modulator); Fluticasone (antagonist); Dexamethasone sodium phosphate (agonist); Fluorometholone (binder); Budesonide (antagonist); GW685698X (agonist); Mifepristone (modulator)
Phase 3: FST-201 (agonist); Mapracorat (agonist); CORT-125134 (antagonist); TLC599
Phase 2: IONIS-GCCRRX (antagonist); ORG-34517 (antagonist); LAS-41002 (modulator); GW-870086-X (agonist); DE-110 (agonist); GW-870086-X (agonist); ETIPREDNOL DICLOACETATE (modulator); TPI-1020 (antagonist); CORT113176; ORG 34517/34850 (antagonist); BAY 86-5044 (inhibitor)
Phase 1: IBI-20089 (agonist); NCX-1015 (modulator); PT-150
Discontinued in Phase 2: GSK870086 (modulator); NM-135 (modulator); AZD-5423 (agonist); WC-3027 (agonist)
Discontinued in Phase 1: PF-251802 (agonist)
Terminated: Org-34116 (antagonist)
Investigative: Hexane-1,6-Diol (inhibitor); B-Octylglucoside (inhibitor)
